Organism: Homo sapiens
Source: Human Phenotype Ontology gene annotations

Genes with this phenotype in their diseases (6):
- EGR2 (early growth response 2): Charcot-Marie-Tooth disease type 3 (OMIM:145900)
- GDAP1 (ganglioside induced differentiation associated protein 1): Charcot-Marie-Tooth disease type 4A (OMIM:214400)
- LITAF (lipopolysaccharide induced TNF factor): Charcot-Marie-Tooth disease type 1C (OMIM:601098)
- MPZ (myelin protein zero): Charcot-Marie-Tooth disease type 1B (OMIM:118200); Charcot-Marie-Tooth disease type 3 (OMIM:145900); Charcot-Marie-Tooth disease (OMIM:180800)
- PMP22 (peripheral myelin protein 22): Charcot-Marie-Tooth disease type 1A (OMIM:118220); Charcot-Marie-Tooth disease type 3 (OMIM:145900); Charcot-Marie-Tooth disease (OMIM:180800)
- PRX (periaxin): Charcot-Marie-Tooth disease type 3 (OMIM:145900)

Phenotype: Hypertrophic nerve changes
Identifier: HP:0003382
Parent terms: is a Abnormal peripheral nervous system morphology
